MP0002168 other aberrant phenotype
Mus musculus, Enrichr library MGI Mammalian Phenotype Level 3

Set type: genes associated with a phenotype

Genes (135):
Dmd, Gli3, Esr2, Cav1, Ccr2, Cav2, Irf2, Sorl1, Fn1, Nos1, Nthl1, Nr1h2, Lama2, Flrt3, Ldlr, Pkd1, Col4a1, Abca1, Ilk, Syt7, Emx1, Msr1, Adm, Ahi1, Nf1,
Apoe, Sorcs1, Mapt, Abcb7, Clu, Dst, Azdm3, Bace1, Lamc1, Fras1, Il13, Dhh, Lama4, Stim1, Col18a1, Rtl1, Ank, P4ha1, Itga6, St14, Klc1, Foxj1, Azdm2, Psen1, Nr1h3,
Reck, Fshr, Spint1, Foxc1, Nid1, Rara, Spp1, Ctsk, Hspg2, Kdr, Mme, Scnn1g, Slc30a3, Capn2, Ptger2, Ptgs2, Sgcd, Azdm4, Col13a1, Sod2, KNK, Slc31a1, Marcks, Dlst, Tgif1,
Azdm1, Cpt1a, St3gal1, Plod3, St6gal1, Apcs, Ide, Pbx1, Cul1, Col4a3, Ctsb, Fbn1, Apoa2, Sh2b3, Enpp1, Slc12a1, Col4a2, rsl, BRABQ2, Cdt1, Ctsl, Hbb, Nos2, Zdhhc13, Lepr,
Agxt, Abcc6, Kl, Serpinh1, Relb, BRABQ1, Stat3, App, Macf1, Mmp14, Rps12-ps1, Arid4a, Entpd1, Cxcr3, Poll, Itgb8, Fktn, Prnp, Lrpap1, BRABQ3, Cdkn2a, Efemp1, Itgb1, Pkhd1, Antxr1,
Xist, Lamc2, Enah, Il2, Casr, Atp7b, Cd40lg, Csf1, Nckap1l, Scd1
